Organism: Homo sapiens
Source: Harmonizome dataset DisGeNET Gene-Disease Associations
Set type: disease
Association: gene-disease associations curated from genetic association studies
Measurement: genetic association by data aggregation from genome-wide association and other genetic association studies

Genes (410):
COL7A1, USP8, CDK16, CD200, ERCC3, UTRN, GPER1, FAS, LPAR2, CLDN7, CYFIP1, SCLY, SERPINB4, CAVIN1, KRT14, MCM2, EPHA1, S100A9, MAPKAP1, POLQ, CD200R1, KLF4, FUT1, ITGB1, GNA12,
TGFB1, WHR1, OSM, BECN1, PRPF38B, CRIP2, PDK1, PIK3CD, SMAD2, SF3B1, MAP3K4, CEP20, DEF8, LAMC1, CKAP4, SRCIN1, CRISP2, ESRRA, PIK3CB, CAMP, TICAM2, ZNRD2, TMED7, HRAS, PCBP1,
TINCR, JAK1, GRHL3, HPGDS, KRAS, ADRA2B, ATF3, INPP5A, RMDN2, TFEB, BAX, MAL, CTTN, POLH, RUNX1, PCBP4, MC1R, PEBP1, MAP2K7, CTNNB1, SEM1, RMDN1, KRT17, ZHX2, GPR42,
TP73, HLA-DRB1, MAP3K9, KRT5, PARD3, EFEMP1, RELA, TSPAN1, CD55, HLA-DQA1, GJB6, ERBB2, MFAP1, GEMIN4, MLH1, MAGEA12, ESR2, CRNKL1, CCL8, ERCC2, IL22, CADM1, CDKN2B, CTNNA1, RAF1,
YBX1, KTN1, TNFRSF12A, LZTS1, SOX2, CD274, TMED7-TICAM2, TMPRSS13, GORASP1, PLK1, REN, MST1, PTCH1, S100A4, UBA5, CHI3L1, THBS1, FGFR2, CDH1, HDAC3, MMP7, PDPN, NBPF1, PDCD1, TCF7L1,
TP53RK, DNM1L, KYNU, IVL, SLIT2, NET1, MMP9, TYR, RETREG1, CD276, IRF4, ZMIZ1, ARTN, SIRT6, LAMA3, GRN, WNT1, SPZ1, PPP1R13L, SSTR4, RMDN3, KNSTRN, FOXE1, SERPINB9, TMC8,
RARRES2, RAB25, PPARG, ANKRD36B, SLC6A5, SRC, HSF1, SOAT1, NOTCH2, NR3C1, MS4A1, LPP, PDCD1LG2, TGFBR2, DDB2, DEFB4B, PPARGC1A, SFRP5, MTHFR, BRD4, HIF1A, PLAT, WNK1, SYBU, HBEGF,
SDC2, ERCC4, RNF2, FHL1, PIN1, RASA1, CABIN1, RPE65, TIPE2, FYN, SOX4, EGR3, TRIM16, VCP, TNF, CKS1B, EZR, NSD2, SEC16A, FAP, ESR1, KRT8, MMP13, TAL1, NOS2,
SYT1, NOTCH1, PSMD2, RSPO1, MAPK1, CCRL2, SIRT1, PTGS2, LMNA, HOXA9, GADD45A, NFE2L2, SDC1, TNC, MSH2, PIK3CA, SMPX, TERT, PSMD9, CDH13, CCND1, CTLA4, CDK6, SERPINB3, METTL3,
PIK3CG, NDUFA13, VEGFC, LGR5, FAM114A2, TNFSF12-TNFSF13, MAPK8, CREBBP, PRAF2, LAMB3, SMUG1, DAPK2, EPHB2, TP63, EIF4G2, MRGBP, AKT1, GJB2, STAT2, KRT16, RIPK4, FOXC2, IL1B, VEGFA, DPH3,
NCAM1, AHR, NEDD8, WWOX, ERBIN, RAB23, STAT1, SLC6A2, AR, MAPK3, ARHGAP24, XRCC1, RHOBTB1, HMGB1, CLDN11, HSD11B2, EGFR, ISG15, TINF2, TIMM8A, ODC1, WWP1, NLRP3, TRIM32, DAPK1,
ACKR3, OVOL1, TMC6, TNFSF12, ERCC1, TGFBR1, YAP1, CFB, FN1, ZEB1, SIN3A, ADRA1A, VSNL1, RAC1, CLEC2D, BCL2, AGRP, EGF, CXCL13, XIAP, TCF7L2, PTPRD, EFS, BRAF, PTEN,
CARD11, PPP1R11, XPC, LAMC2, MMP1, CYP21A2, AIM2, CD68, SPRR1A, PRKN, CLDN1, APAF1, IL10, SMAD4, MT-CO2, SLC2A1, S100A7, APRT, KPNA4, LIMK1, BCL2L12, CXCL12, DCTN6, SPHK2, MCL1,
EDNRA, CRMP1, MYC, BRS3, AICDA, PTGDS, CDKN2A, CCN2, PRSS55, ST3GAL1, C3, TP53, TRAF6, MMUT, OPN1LW, POU5F1, DEFB4A, HDAC9, AGER, USF1, OCA2, IGF2BP1, KRT20, CDC20, TRPS1,
OVOL2, VIM, CDC25A, CSHL1, RET, EZH2, CD44, CARD14, LGR6, G0S2, RBM45, CMKLR2, HERC2, PAG1, FGF10, IRF3, AKR1C3, IL6, DLC1, DLX3, GABPA, S100A8, PTK2B, KLKB1, CDK9,
CFDP1, RALY, UVRAG, AQP3, SLC45A2, IGFBP3, TAF15, ZNF654, TXNDC5, LMLN, POLR3E, CXCR6, SLCO1B3, STT3A, GLB1, COL17A1, DENR, TLR4, NLRP1, CCR5, PCSK6, RBPJ, HOXB7, CYP3A4, PPARD,
KRT72, MSMB, ERCC5, EIF4E, OCLN, FOXG1, IFI27, SFRP1, KRT7, STAT3

Gene set: Squamous Cell Carcinoma Of Skin
Link: https://www.disgenet.org/browser/0/1/0/C0553723
